Set: Waardenburg syndrome
Species: Homo sapiens
Database: Enrichr library Rare Diseases GeneRIF Gene Lists
Set type: genes associated with a disease
Resource: https://www.ncbi.nlm.nih.gov/gene/about-generif

Genes (25):
BBS2, CBX3, CDKN3, DMD, EDN3, EDNRB, EYA4, FNBP4, GJB2, KIT, KITLG, LEF1, MITF, NONO, OCA2, PAX3, POMC, RET, SEC23IP, SLC26A4, SMOC1, SNAI2, SOX10, TP53, TYR
